Relations of Homo sapiens EXPH5 in MSigDB transcription factor motif sets, through Pathway Commons

EXPH5 has its expression controlled by NFE2L1; PDX1; SP1; STAT5B; TCF3.